MBD4 (methyl-CpG binding domain 4, DNA glycosylase)
Homo sapiens, ChEA3 tissue library, other lower GI

Content: genes co-expressed with the factor in samples of this tissue

Co-expressed genes (300):
MIX23, POLR3G, USP16, IER3IP1, EMC2, SINHCAF, EXOC1, KIF3A, RLIG1, AASDH, ENPP5, PSMA3, RABL3, RAB11A, TAF13, C6orf62, DENR, HNMT, DNAJB9, SUMO1, TRA2A, SEPTIN14, MITF, NEMF, KRCC1,
ING3, ZFAND6, SLU7, TIMM17A, C10orf88, RBBP8, SLC68A2P, PIGF, RALA, NOXRED1, FCF1, AIMP1, C18orf32, GON7, JRKL, HSDL1, PAIP2B, BBS7, AC008746.5, CDC42, CDKL2, TMEM167B, RP11-110I1.5, RP11-632C17__A.1, TTC32,
CRIPT, FCF1P2, PHF11, CCNYL2, ZC2HC1A, SPCS2P4, SFT2D1, DCTN6, ANKRD49, CH507-9B2.9, PAIP1P1, GIN1, ZDHHC13, DERL2, GORAB, ZC3H15, RP4-800G7.3, SAYSD1, SLC35B4, IFT74, CHORDC1, CACYBP, ZNF165, NDUFAF4, RP3-382I10.7,
HNRNPDL, PRPS1P2, UFM1, MSANTD2, TAF1B, CDC37L1, VN1R83P, ERP44, PREPL, TGDS, GTF2H2C_2, ZNF271P, RP11-278C7.1, GTF2E1, AC079753.4, SPMIP3, LSMEM1, RP3-468K18.6, OTUD6B, TEX30, ZNF391, ZNF433, FGFR1OP2, RP11-397J20.1, TRMT13,
UBXN4, LRRC39, THAP1, GLMN, EIF1AX, AC005336.4, PMS1, USP9YP21, ID4, SRP54, MGST1, MTRF1, UBE2K, TRIM60P18, FAM185A, REEP5, RP11-724O16.1, GRAMD1C, RP11-488L18.4, EXOSC3, SIX4, WDSUB1, RBM25, CD58, AGPAT5,
EIF4E3, ELOCP19, SREK1, RP11-474D14.2, AL022345.7, AL354822.1, PPIL4, DCAF13, PPWD1, OSTCP1, RP11-350E12.4, DORIP1, CLK1, UBE2W, TLR3, TCEA1, KLHL3, RBM45, ARFIP1, AC069282.6, PSMD12, SNRNP48, ZBED8, ZFP2, SKP1,
ZNF354A, ESF1, PNPLA8, SIKE1, RP11-536L3.4, MT-ND5, RP11-82K18.2, SRFBP1, RNF141, CTC-493P15.2, C5orf24, MSANTD4, PP2D1, GPR174, MTND6P21, ECHDC1, SPTSSA, NXT2, AGA, ZNF326, IKZF5, LIPI, DNAJC25, EBAG9, TMEM165,
RP11-463D19.2, KLF8, RNFT1, AL109927.1, OCLM, TXNDC9, GPR27, IMPG1, VCPKMT, MFAP3L, RAB2A, CTD-2331H12.5, TAS2R6P, NAA50, MED21, TMEM50B, SOCS5P4, FASTKD3, C2orf76, KBTBD3, HNRNPH3, LEPR, RP11-258C19.4, SRSF11, FAM151B,
UFL1, ALG6, CATSPERE, RP11-326C3.16, CCDC126, TEX56P, DNAJA1, CTD-2248H3.1, NMD3P1, RP11-686D22.10, RP11-458F8.1, SPDYA, CLHC1, ARL14EP, CHCHD7, UNC50, AC011290.5, CDK7, CTAGE7P, HOMER1, KLHL14, ZNF182, RIPK2, RP11-603J24.9, POLR2KP1,
RP11-242D8.2, CRISP2, ARL13A, CARD6, MED7, VBP1, CDADC1, GOLGA8J, DYNLT3, BRCC3, CCNT2, ERICH6B, ZSCAN4, PPIL3, MTND5P28, EIF2S1, TMEM267, MRPS10, XRCC4, OXSM, MTMR7, DYNLT2, RP11-551G24.2, OR1J4, OMA1,
ZNF763, STAM2, RP11-177C12.1, IFT25, RP11-927P21.5, RP11-517P14.7, ZNF670, TFAM, RP13-210D15.8, ATG12, TUBE1, PIK3R1, DCDC2, ITM2B, PSMC6, PPP1R14C, DYNC2LI1, RP11-632K20.7, RP11-30L15.4, CTA-246H3.11, SPATA9, RPL21, CEP162, IFT81, RP11-382D8.3,
SAR1A, ERVFRD-3, MIGA1, YWHAE, POLG2, RP11-562I5.2, C11orf58, PTGES3, RAB5A, CTD-2623N2.3, MTND4P23, NME9, GMFB, PSMD10, AC069257.6, GPALPP1, FRA10AC1, PPP6C, RP11-526D8.11, PIGA, MTND5P1, FOXD4L5, ANGPTL5, KRABD4, EIF4EP1
